olfactory neuron
Drosophila melanogaster, FlyBase phenotype annotations (phenotypic class, or the anatomical structure affected)

Genes whose perturbation gives this phenotype (8):
- unc (uncoordinated): unc<unspecified> PMID:15226257
- robo3 (roundabout 3): robo3<1> (somatic clone) PMID:15056612
- usp (ultraspiracle): usp<3> PMID:15659487
- acj6 (abnormal chemosensory jump 6): acj6<6> PMID:15748842
- amos (absent MD neurons and olfactory sensilla): amos<1> PMID:17260155
- babo (baboon): babo<4> PMID:15659487
- ato (atonal): ato<1> PMID:17260155
- robo2 (roundabout 2): robo2<1> (somatic clone) PMID:15056612
